Organism: Homo sapiens
Source: miEAA, NPInter mature

microRNAs (1):
- hsa-miR-6884-5p

microRNA set: RP11-96D1.6
